Gene set: scamp3
Species: Homo sapiens
Database: Harmonizome dataset GeneRIF Biological Term Annotations
Description: secretory carrier membrane protein 3. This gene encodes an integral membrane protein that belongs to the secretory carrier membrane protein family. The encoded protein functions as a carrier to the cell surface in post-golgi recycling pathways. This protein is also involved in protein trafficking in endosomal pathways. Two transcript variants encoding different isoforms have been found for this gene.[provided by RefSeq, May 2011] (NCBI Entrez Gene Database, 10067)
Set type: biological term
Association: gene-biological term associations from literature-supported statements describing functions of genes
Measurement: association by literature curation

Genes (2):
EGFR, SCAMP3
